# Sumo transferases (SUMOT)

Organism: Drosophila melanogaster
Source: FlyBase gene groups

Members (14):
- Nup358 (Nucleoporin 358kD)
- nenya (nenya)
- lwr (lesswright)
- tna (tonalli)
- sr (stripe)
- qjt (quijote)
- vilya (vilya)
- Su(var)2-10 (Suppressor of variegation 2-10)
- CG42299 (uncharacterized protein)
- cerv (cervantes)
- Topors (Topoisomerase I-interacting protein)
- narya (narya)
- CG42300 (uncharacterized protein)
- HDAC4 (Histone deacetylase 4)

Identifier: FBgg0001171
Parent terms: subgroup of Ubiquitin-like protein transferases (ULT)
